Organism: Xenopus tropicalis
Source: Gene Ontology annotations
Aspect: molecular function
Evidence codes: IEA electronic annotation

Genes annotated directly (1):
- ptpa: enables, IEA

Further genes annotated to more specific terms (8):
phactr4, ppp2r5a, ppp2r5b, ppp2r5c, ppp2r5e, ppp4r3a, ppp4r3b, tiprl

GO term: phosphatase activator activity
Binds to and increases the activity of a phosphatase.
Identifier: GO:0019211
Parent terms: is a enzyme activator activity; is a phosphatase regulator activity
Child terms with annotated genes: protein phosphatase activator activity (9)
